MPO Gene-Phenotype Associations
Organism: Mus musculus (genes given as human orthologs)
Source: Harmonizome
observed phenotypes of transgenic mice collected from mouse phenotyping studies

SLC12A6 (spinal cord degeneration; a retrogressive impairment of function or destruction of the spinal cord (Mammalian Phenotype Ontology, MP_0012712))
IKZF1 (decreased pre-pro b cell number; reduced number of pro-B cells that are CD45R/B220-positive, CD43-positive, HSA-low, BP-1-negative and Ly6c-negative; this cell type is also described as being lin-negative, AA4-positive, Kit-positive, IL7Ra-positive and CD45R-positive (Mammalian Phenotype Ontology, MP_0011816))
CTNNB1, FST, RECQL4, RSPO2, RUNX2 (growth retardation of incisors; developmental delay of the growth of the incisors, the long pointed teeth, most anterior and prominent in the jaw (Mammalian Phenotype Ontology, MP_0005359))
CUX1, NR3C1 (abnormal alveolocapillary membrane morphology; any structural anomaly of the membrane between the capillary blood and alveolar air, comprised of the alveolar epithelium and the capillary epithelium and their adherent basement membranes and epithelial cell cytoplasm (Mammalian Phenotype Ontology, MP_0002324))
DNAH11 (isolation of the left subclavian artery; the loss of continuity between the left subclavian artery and the aorta, with persistent connection to the homolateral pulmonary artery through the patent (PDA) or nonpatent ductus arteriosus (Mammalian Phenotype Ontology, MP_0011745))
GATA1, IL13, IL13RA2, IL2, IRF1, NLRP3 (abnormal circulating interleukin-13 level; anomaly in the amount in the blood of a cytokine synthesized by T-cells that produces proliferation, immunoglobulin isotype switching, and immunoglobulin production by immature B-cells, and appears to play a role in regulating inflammatory and immune responses (Mammalian Phenotype Ontology, MP_0008607))
HSF1 (abnormal putamen morphology; any structural anomaly of the lens-shaped basal ganglion involved with control of voluntary movement in the brain (Mammalian Phenotype Ontology, MP_0004079))
CHRD, FGFRL1, RUNX2, WNT9A (decreased hyoid bone size; reduced size of the U-shaped bone lying between the mandible and the larynx that supports the tongue muscles (Mammalian Phenotype Ontology, MP_0009912))
BRCA1 (increased mammary gland ductal carcinoma incidence)
CRIM1, FH, FRAS1, FREM2, PDGFRA (fetal bleb; presence of subepidermal blister-like structures on the skin, often on the head, formed during embryonic development and usually filled with blood (Mammalian Phenotype Ontology, MP_0008856))
FOXC1, WNT7A (short oviduct; length reduction or truncation of the tube through which the ova pass from the ovary to the uterus (Mammalian Phenotype Ontology, MP_0009071))
ERBB2, ERBB3, NRG1 (decreased schwann cell precursor number; fewer numbers than normal of the progenitors of cells that sheath the axons of the peripheral nervous system (Mammalian Phenotype Ontology, MP_0004075))
LYST, PTGDR, PTGDS (abnormal dermal mast cell morphology; any structural anomaly of cells located in connective tissue of the dermis that contain numerous basophilic granules and release substances such as heparin and histamine in response to injury or inflammation (Mammalian Phenotype Ontology, MP_0008020))
FREM1, PSIP1, RAI1, ROR2 (broad nasal bone; increased width of either of two rectangular bone plates forming the bridge of the nose (Mammalian Phenotype Ontology, MP_0004472))
FOXC1, RSPO2 (abnormal arytenoid cartilage morphology; any structural anomaly of the paired triangular cartilages located postlaterally at the level of the thyroid cartilage (Mammalian Phenotype Ontology, MP_0002257))
CD22 (abnormal b cell anergy; any anomaly in the process contributing to anergy in B cells, a state of functional inactivation which is part of B cell tolerance induction (Mammalian Phenotype Ontology, MP_0008744))
DLX5, EYA1, FGF3, PAX2, PAX3, SIX1 (short endolymphatic duct; length reduction or truncation of the small membranous canal which connects with both saccule and utricle of the membranous labyrinth, passes through the aqueduct of vestibule, and terminates in the endolymphatic sac (Mammalian Phenotype Ontology, MP_0008065))
HOXA10, INSL3, RXFP2 (abnormal gubernaculum morphology; any structural anomaly of the genitoinguinal ligaments that, in the male, connect the fetal testis to the developing scrotum, and, in the female, connect the ovaries to the uterus (Mammalian Phenotype Ontology, MP_0005149))
ABCC6, ENPP1, GALNT3, KL (calcified skin; pathologic deposition of calcium salts in the skin (Mammalian Phenotype Ontology, MP_0003196))
ALDH1A2, DLX5, TBX1 (otic vesicle hypoplasia; underdevelopment of the simple epithelial sac formed from the otic placode that gives rise to the structures of the inner ear, usually due to a reduction in cell number (Mammalian Phenotype Ontology, MP_0004311))
FBXL5, HEPH, IREB2, SLC40A1 (abnormal intestinal iron level; anomaly in the amount of iron present in the large or small intestinal tissue (Mammalian Phenotype Ontology, MP_0008740))
LEPR (increased omental fat pad weight; greater than average weight of the encapsulated adipose tissue associated with the fold of peritoneal tissue that extends from the stomach to the posterior abdominal wall after associating with the transverse colon (Mammalian Phenotype Ontology, MP_0010045))
EDAR, NKX3-1, SOX2 (abnormal minor salivary gland morphology; any structural anomaly of the smaller, largely mucus-secreting, exocrine glands of the oral cavity, consisting of the labial, buccal, molar, lingual, and palatine glands (Mammalian Phenotype Ontology, MP_0003791))
FOXI1 (absent modiolus; absence of the central cone shaped core of spongy bone about which turns the spiral canal (Mammalian Phenotype Ontology, MP_0003226))
ESRRG, MTERF2, TOP1MT (increased mitochondria number; greater than normal number of the cellular organelles responsible for energy production (Mammalian Phenotype Ontology, MP_0011628))
TGFB2 (absent rosenthal canal; absence of the winding tube of the bony labyrinth that makes two and a half turns about the modiolus of the cochlea (Mammalian Phenotype Ontology, MP_0004307))
GALT (abnormal galactose homeostasis; anomaly in the processes involved in the maintenance of an internal equilibrium of galactose in the fluids and tissues (Mammalian Phenotype Ontology, MP_0004018))
EN1 (ectopic dopaminergic neuron; abnormal location of one or more of the neurons that utilize dopamine as a neurotransmitter (Mammalian Phenotype Ontology, MP_0011450))
CYP11B2 (abnormal urine deoxycorticosterone level; any change in the urine amount of the steroid hormone secreted by the adrenal cortex, related to corticosterone and involved in regulating water and electrolyte balance (Mammalian Phenotype Ontology, MP_0011552))
FOXL1 (abnormal pyloric gastric gland morphology; any structural anomaly of the gastric glands in the pyloric region of the stomach; the pyloric glands secrete mucin, which coats the stomach and protects it, and hormones such as gastrin and enkephalin (Mammalian Phenotype Ontology, MP_0010797))
